eclosion rhythm (GO:0008062)
Drosophila melanogaster, FlyEnrichr library GO Biological Process GeneRIF Predicted zscore

Set type: genes predicted for the term from their co-expression with genes already linked to it

Genes (92):
- sgg (shaggy)
- tim (timeless)
- Calx (Na/Ca-exchange protein)
- dimm (dimmed)
- Hs3st-B (Heparan sulfate 3-O sulfotransferase-B)
- Dab (Disabled)
- Pdfr (Pigment-dispersing factor receptor)
- nompC (no mechanoreceptor potential C)
- bs (blistered)
- lap (like-AP180)
- csw (corkscrew)
- Nep3 (Neprilysin 3)
- sca (scabrous)
- AstC-R2 (Allatostatin C receptor 2)
- Scr (Sex combs reduced)
- Vav (Vav guanine nucleotide exchange factor)
- Pi4KIIIalpha (Phosphatidylinositol 4-kinase III alpha)
- syd (sunday driver)
- Letm1 (Leucine zipper and EF-hand containing transmembrane protein 1)
- EndoA (Endophilin A)
- vri (vrille)
- didum (dilute class unconventional myosin)
- ras (raspberry)
- ktub (king tubby)
- Piezo (piezo)
- Mmp2 (Matrix metalloproteinase 2)
- Nep1 (Neprilysin 1)
- Sh (Shaker)
- Fer2 (48 related 2)
- sdt (stardust)
- pasha (partner of drosha)
- Dscam2 (Down syndrome cell adhesion molecule 2)
- Tbh (Tyramine beta hydroxylase)
- Mob2 (Mob2)
- siz (schizo)
- hiw (highwire)
- cac (cacophony)
- GluClalpha (Glutamate-gated chloride channel subunit alpha)
- CCHa1-R (CCHamide-1 receptor)
- Syt1 (Synaptotagmin 1)
- Ca-alpha1D (Ca[2+]-channel protein alpha[[1]] subunit D)
- CRMP (Collapsin Response Mediator Protein)
- tau (tau)
- pan (pangolin)
- DCTN1-p150 (Dynactin 1, p150 subunit)
- unc79 (uncoordinated 79)
- Neto (Neuropilin and tolloid-like)
- unc-104 (uncoordinated-104)
- Nlg2 (Neuroligin 2)
- dnr1 (defense repressor 1)
- CanA1 (Calcineurin A1)
- Mhcl (Myosin heavy chain-like)
- LIMK1 (LIM domain kinase 1)
- nSyb (neuronal Synaptobrevin)
- shakB (shaking B)
- DMAP1 (DNA methyltransferase 1 associated protein 1)
- Spt5 (Spt5)
- Cadps (Calcium-dependent secretion activator)
- Fife (fife)
- sky (skywalker)
- fwe (flower)
- rtp (retinophilin)
- sli (slit)
- Actbeta (Activin-beta)
- NaCP60E (Na channel protein 60E)
- unc80 (uncoordinated 80)
- Syt4 (Synaptotagmin 4)
- boss (bride of sevenless)
- 5-HT2B (5-hydroxytryptamine (serotonin) receptor 2B)
- RhoGAP100F (Rho GTPase activating protein at 100F)
- na (narrow abdomen)
- RyR (Ryanodine receptor)
- spir (spire)
- DopEcR (Dopamine/Ecdysteroid receptor)
- TkR86C (Tachykinin-like receptor at 86C)
- Nmdar1 (NMDA receptor 1)
- Khc-73 (Kinesin heavy chain 73)
- rg (rugose)
- hppy (happyhour)
- Rbp (RIM-binding protein)
- flfl (falafel)
- oc (ocelliless)
- tutl (turtle)
- Syn (Synapsin)
- beat-Ia (beaten path Ia)
- Rab3 (Rab3)
- Ir84a (Ionotropic receptor 84a)
- Pdp1 (PAR-domain protein 1)
- Oamb (Octopamine receptor in mushroom bodies)
- Cds (CDP-diacylglycerol synthase)
- qvr (quiver)
- Gr33a (Gustatory receptor 33a)
